Alstrom Syndrome
Homo sapiens, Harmonizome dataset DisGeNET Gene-Disease Associations

An autosomal recessive disease that is characterized by multiorgan dysfunction. The key features are childhood obesity, blindness due to congenital retinal dystrophy, and sensorineural hearing loss with autosomal recessive inheritance and has_material_basis_in mutations in the ALMS1 gene. (Human Disease Ontology, DOID_0050473)

Link: https://www.disgenet.org/browser/0/1/0/C0268425
Set type: disease
Association: gene-disease associations curated from genetic association studies
Measurement: genetic association by data aggregation from genome-wide association and other genetic association studies

Genes (12):
- ALMS1 (ALMS1 centrosome and basal body associated protein)
- CDH23 (cadherin related 23)
- CEP290 (centrosomal protein 290)
- DCTN1 (dynactin subunit 1)
- DYSF (dysferlin)
- GH1 (growth hormone 1)
- GHRH (growth hormone releasing hormone)
- LBX2 (ladybird homeobox 2)
- MKKS (MKKS centrosomal shuttling protein)
- PLXNA2 (plexin A2)
- RHO (rhodopsin)
- SLC4A5 (solute carrier family 4 member 5)
